Hysterical amnesia
Homo sapiens, DisGeNET, all sources

UMLS: C0233750
Class: Mental or Behavioral Dysfunction

Score 0.3 or more (17):
APP, AVP, CSF2, GNAI1, GNAI3, GRP, IL1A, IL2, IL6, NGF, PDYN, POMC, PREP, TAC1, TRH, SIGMAR1, HRH3
